microRNA set: CCDC85C
Species: Homo sapiens
Database: miEAA, NPInter mature

microRNAs (24):
hsa-miR-135a-5p, hsa-miR-135b-3p, hsa-miR-188-3p, hsa-miR-23a-3p, hsa-miR-25-3p, hsa-miR-3119, hsa-miR-3142, hsa-miR-3154, hsa-miR-3175, hsa-miR-3179, hsa-miR-32-3p, hsa-miR-342-3p, hsa-miR-363-3p, hsa-miR-367-3p, hsa-miR-4270, hsa-miR-432-3p, hsa-miR-4325, hsa-miR-539-5p, hsa-miR-582-3p, hsa-miR-640, hsa-miR-670-3p, hsa-miR-92a-1-5p, hsa-miR-92b-3p, hsa-miR-944
